DGIdb Drug Targets 2026
Organism: Homo sapiens
Source: Harmonizome
Sets of proteins targeted by drugs by data aggregation

GLP1R ([125I]GLP-1-(7-36)-AMIDE)
EPHX2, PTGS1, PTGS2 (SWE101)
GPR52 (DERIVATIVE 17 [NAKAHATA ET AL., 2018])
CASR (COMPOUND (S)-3H [PMID: 15686947])
QRFPR ([125I]26RFA (HUMAN))
RXFP4 (ANALOGUE 13: B7-24)
TRPM2 (ADP RIBOSE)
GGPS1 (2-[METHYL-(5-GERANYL-4-METHYL-PENT-3-ENYL)-AMINO]-ETHYL-DIPHOSPHATE)
SLC6A2 (ST. JOHN'S WORT)
TYRO3, MAP4K4 (COMPOUND 21 [PMID: 23312943])
GPR139 (JNJ-63533054)
TAC1, PTGS1 (GINGER EXTRACT)
PTGFR (TAFLUPROST)
SELE (SIALYL LEWIS X)
CA1, CA12, CA2, NFE2L2 (PHENOL; An organic hydroxy compound that consists of benzene bearing a single hydroxy substituent. The parent of the class of phenols. (Chemical Entities of Biological Interest Ontology, CHEBI_15882))
HSP90AA1, IDH1, CYP2D6 (HALOFANTRINE HYDROCHLORIDE)
MAP3K8, MAP2K1 (MEK INHIBITOR II)
FLT1, PDGFRB, KIT, FGFR1, KDR (SU-14813)
RXFP2 ([125I]INSL3 (HUMAN))
FPR2 (ASPIRIN TRIGGERED LIPOXIN A4)
HCAR1 (4-HYDROXYBUTYRIC ACID; A 4-hydroxy monocarboxylic acid that is butyric acid in which one of the hydrogens at position 4 is replaced by a hydroxy group. (Chemical Entities of Biological Interest Ontology, CHEBI_30830))
DNMT1 (SGI-1027)
TOP1 ((20S,21S)-FLUOROCAMPTOTHECIN)
HSP90AB1 (PU-H71)
KCNQ5, KCNQ4 (RETIGABINE DERIVATIVE 10G)
HDAC8, HDAC2, HDAC6 (MARBOSTAT-100)
HRH3, RAD52 (JNJ-5207852)
CA9 (IODINE I 124 GIRENTUXIMAB)
CD38 (ANTI-CD38 CAR T CELLS PREPARATION)
EHMT2 (SULINDAC SULFOXIDE)
